Organism: Mus musculus
Source: Enrichr library Allen Brain Atlas
Set type: genes expressed above or below the brain average in a brain structure
Resource: http://www.brain-map.org/

Up-regulated or higher (301):
Pcdh8 Tlx2 Ttll12 Prg3 Dppa4 Stmn3 Sass6 Pik3ip1 Cd320 Fkbp6 Cinp Gnb3 C5ORF42 Ddx39b Pheta2 Eef2kmt Tbc1d10c Canx Rps15 Ints9 Pkd1l1 Rpl3l Ttc24 Plac8 Ccn4
Hoxa10 Ctxn2 Sell Gabrq Efna2 Ddx19b Gemin5 Ube3a Il27ra Zbtb5 Rxfp3 P3h3 Rpl8 Hook3 Catsperg2 Fam53a Itih1 Adam30 Tlr9 Exoc3l2 Ears2 Map3k11 Col25a1 Pnma8b Cpa1
Heatr1 Mknk1 Ralb Gpr62 Igf2bp1 C4ORF33 Rhbdd2 Pacrgl Map3k15 Hal Dnajb4 Shq1 Reg4 Slc16a10 Slc13a1 Arl10 Tex28 Insl5 Cfb Kcnv2 Lrrc40 Cdk5rap3 Lin28b Pmch Nat8
Slc67a1 Cybb Ndn Epo Rftn1 Thsd1 Kiss1r Arhgap27 Rlbp1 Adcyap1 KIAA0895 Gpc3 Daam1 Borcs5 Mpo Kprp Arl6 Ssh1 Ncr1 G6pc1 Ngb Zfp551 Nt5dc1 Drc10 Trh
Slc25a24 Cep295nl KIAA1024L Spint1 Daxx C20ORF141 Cmpk1 Awat2 Tex22 Gpx3 Slc25a34 Mogat2 Proc Cln3 Rab27b Dapk2 C16ORF52 Gabrp Rps21 Colec11 Nfkbid Camp Mbl2 Bex3 Ano2
Impg1 Nupr1 Chtf18 Rev3l Mtif2 Lair1 Top3a Gpr50 ZNF267 FAM127C Tac2 Frmpd2 Mfap2 Adam28 Anapc4 Cct6b Slc5a11 Chaf1a Cd99l2 Phf5a Prpsap1 Cyp26a1 REG1B Dcxr Atoh1
Immp2l Cyb561d2 Muc13 Rbbp8 Gtf3c5 Catsperb Ripply3 Mlc1 Castor1 Gtf2h1 Clu Cyp1a1 Galnt1 Lrrc45 Galr1 Atxn1 Rgs16 Zscan10 C12ORF10 Itgb6 Cebpe Tubg2 Sult1b1 Efhd1 Slc37a1
Art4 Meig1 Arl5b Ccnj Get1 Mlana Peg10 Rnase13 Cbln1 HIST2H3A Or4k5 Nlrp5 Exosc7 Arhgap36 Scara5 Col2a1 Gsta3 Smad9 Clrn3 Tmprss11a Xpc Cd86 Vma22 Hdc Mttp
Mcm4 Lsm2 Tubal3 Nudcd2 Sigirr Hemgn Dnase2a Pnrc2 Ulk3 Usp1 Slc5a2 HIST1H2BI Accs Otp Magel2 Igbp1 Tmem161b Sod3 Alkbh3 Ifit1bl2 Cyb5d1 Klhl15 Slamf1 Mmrn1 Fxyd6
Tmem89 Nr4a2 Nipsnap3a Cd5 C15ORF26 Ern1 Bysl Alpk3 Ripk3 Faim Mmp3 Avp Prpsap2 Nipal4 Cirbp Poldip3 Nts Pla2g3 ZNF362 Amacr Hsd17b13 Pcdhgc3 Aff4 Hs6st2 Hap1
Calcr Atp13a4 Gramd1a Ltf Alppl2 Chrm5 Vax1 Mesd Ccdc39 Acp2 Tmem190 Plscr1 Rbm6 Rtl3 SLC22A24 Pfdn4 Aga Uck2 Plcb2 Fezf1 Fbxo10 Gal Ube2t Smpd2 Nlrx1
Cdkn2c Kif2c Aldh18a1 N4bp2l1 Nr5a1 Derl3 Oxt Atg10 Bcs1l Spink5 SERPINA1 Itih3 Ap4m1 Esr1 Apba3 C17ORF58 Arr3 Ssbp4 Adamts18 Cnot10 C2ORF47 Jmjd8 Rbmx2 Slc17a2 Tmprss11d
Epm2aip1

Down-regulated or lower (300):
Mix23, Larp6, Zkscan3, Ccdc66, Gnptab, Pfas, Ttc9, Ano7, Rhoh, Ksr1, Ncoa1, Bnip1, Zfp608, Cbx6, C1ORF131, Abcg1, Eaf1, Eml4, Mcts1, Ppm1b, Nek1, Krt77, Scnn1b, Plpbp, Adcy1,
Mllt6, Prss36, Nit1, Rapgef2, Zfp212, Arl6ip4, Pitrm1, Slc25a26, Ccdc126, Mark1, Ikbkg, Pgs1, Atp6v0a1, Sgpl1, Mrps18a, Zfp629, Rwdd1, Ccdc91, Lmf1, Syt7, Ubap1, Npnt, Siah2, Grb14, Vps25,
Dstyk, Zfp382, Lrrc52, Gpr12, Tmem232, Prdm2, Oxr1, Trak1, Wdr75, Ints6l, Ptcd3, Barx1, Prrt3, Mylk3, Otop3, Tg, Asap1, Wdr17, Dexi, Mgat5, Pcgf5, Myog, Eno1, Mob4, Ltb,
KIAA0586, Styk1, Wrn, Bcl2l15, Ndp, Tomm22, Rusc2, Fbxo46, Rras, Kcnj3, Tmem216, Tmem69, Cdc42bpg, Naaladl2, Prr9, Bdp1, Khdc4, Med24, Ccdc154, Zfp652, Irag2, Ugt1a6a, Arhgef37, Ufd1, Selenoi,
L3mbtl4, KIAA1107, Nkiras1, Trim23, Wasf3, Ecm1, Gtf2h5, Rab11fip5, Septin5, Pfn1, Hadha, Patj, Blm, Apol8, Serf2, Nrk, Kif3c, Ntng2, Adgrl1, Eif2b3, Sclt1, Otop2, ZNF266, C9ORF3, Ptov1,
Slc25a37, Glt1d1, Vax2, Cytl1, Supt7l, Sh3pxd2a, Atp6v1g1, Zc3h7b, Fbxw7, Ubxn8, Ccdc85b, Rab3ip, Gopc, Ppp1r3a, Commd9, Rapgef5, Lipe, Robo3, C1ORF116, Fiz1, Pdcd10, Atp2c1, Lgi2, Gramd2a, Skic8,
Acat2, Cog6, Psd4, Cdk5, Atp13a1, Lman2, Fbxo42, Pabpc5, Zfp62, Pdss2, Hilpda, Rgs7bp, Ikzf2, Atg12, Rasgef1c, Nfic, Trp53inp2, Tank, Notch1, Mapk14, Gna14, Mlxip, Ttc23, Fbxl15, ZNF438,
Kcnj11, Foxi1, Slc6a8, Evi5, Mapk13, Usp48, Stc2, Rnf166, Mafg, Stk39, Dixdc1, Btbd2, Ttc39b, Pdcd6, Fgf21, Ehd2, Mgat3, Ephb4, Ptk7, Ppm1h, Or8d4, Ube2g1, Rps6ka3, Ndc80, Timm10,
Spred2, Smg6, Pthlh, Kpna2, Dnaaf10, Zmat3, Ehbp1, Nlrp2, Trim33, Rabgap1, Mrpl3, Lta, Pacrg, Galr3, Ccdc88a, Zc3h4, Ccdc43, Rcbtb1, TMEM110-MUSTN1, Wdtc1, Polg, Bap1, Hsd17b1, Smc2, Napg,
Eny2, Gpr158, Scube2, C18ORF32, Krt222, Acad11, KIAA1522, Paip1, Dusp12, F7, Bicd1, Epn3, Myo1e, ZNF175, Stbd1, Pdrg1, Preb, Rpia, C19ORF10, Purg, Togaram1, Gpr151, Trim37, Rc3h1, Wtap,
Gnb5, Cacng7, Ppp3cc, Dennd4c, Fam8a1, Paqr9, Ncapd3, Gpkow, Arhgap10, Gramd1b, Sack1h, Clec4d, Ppp1r3d, Ddx18, Bag5, Pds5a, Ehd3, Pde7a, Map1lc3a, Psmc1, C11ORF87, C6ORF47, Atp13a3, Sec23a, C4ORF19,
Ypel4, Coq3, Lrp12, Rabep1, Znhit2, Plekhm2, Rims4, Socs2, Ppfia2, Mdfic, Rigi, Kcnma1, Lsm14b, Pygo2, Mrps2, EIF2S3, Fxyd3, Igf1r, Acox3, Afap1, Ssu72, Hexa, Mipol1, Atp5mg, Gnal

Gene list: lateral anterior hypothalamic nucleus
